Organism: Homo sapiens
Source: GTRD 20.06 (part 3 of 3)
Method: at least one ChIP-seq meta-cluster of the factor in the promoter, -1000 to +100 bp from the transcription start site

Bound genes, continued:
PITX3, PIWIL4, PJA2, PJVK, PKD1P6, PKD2, PKDCC, PKIB, PKM, PKMYT1, PKN1, PKN2, PKN3, PKNOX1, PKP2, PLA2G15, PLAGL2, PLAUR, PLBD2, PLCB4, PLCD1, PLCD3, PLCG1, PLD1, PLD2,
PLD3, PLD6, PLEKHA3, PLEKHF1, PLEKHF2, PLEKHG1, PLEKHG4, PLEKHG4B, PLEKHG5, PLEKHH2, PLEKHH3, PLEKHJ1, PLEKHM1, PLEKHM3, PLEKHO1, PLIN3, PLK1, PLK2, PLK3, PLOD1, PLPP1, PLPP5, PLSCR4, PLTP, PLXNA3,
PLXNB2, PLXNB3, PMEL, PMEPA1, PMF1, PMF1-BGLAP, PML, PMM1, PMVK, PNKD, PNKP, PNMA1, PNMA2, PNMT, PNPLA3, PNPLA8, PNRC1, PNRC1-DT, PNRC2, POC1A, POC1B-GALNT4, POC5, POFUT1, POFUT2, POFUT4,
POGK, POGLUT3, POLA1, POLB, POLD1, POLD2, POLD3, POLD4, POLDIP2, POLDIP3, POLE2, POLE3, POLE4, POLG, POLG-DT, POLG2, POLI, POLK, POLM, POLN, POLR1C, POLR1E, POLR2H, POLR2I, POLR2K,
POLR3B, POLR3C, POLR3D, POLR3F, POLR3G, POLR3GL, POLR3H, POLR3K, POMP, POMT1, POMT2, PON2, POP7, POR, POU2F2, POU3F1, PPARA, PPARD, PPAT, PPCS, PPDPF, PPFIA1, PPFIA2, PPFIA3, PPFIA4,
PPFIBP1, PPHLN1, PPIA, PPIC, PPIF, PPIL4, PPIL6, PPIP5K2, PPM1B, PPM1D, PPM1G, PPM1J, PPM1K, PPM1K-DT, PPM1L, PPM1N, PPME1, PPP1CA, PPP1CB, PPP1R10, PPP1R11, PPP1R12A, PPP1R12B, PPP1R12C, PPP1R14B,
PPP1R14B-AS1, PPP1R14C, PPP1R16A, PPP1R2, PPP1R21, PPP1R35, PPP1R37, PPP1R3B, PPP1R3C, PPP1R3E, PPP1R42, PPP1R9A, PPP2CA, PPP2R2A, PPP2R2C, PPP2R3B, PPP2R5A, PPP2R5B, PPP3CB-AS1, PPP3CC, PPP3R1, PPP4R1, PPP4R3A, PPP5D1P, PPP6R1,
PPP6R2, PPT1, PPT2, PPT2-EGFL8, PPTC7, PRC1, PRCP, PRDM4, PRDM8, PRDX1, PRDX5, PRELID2, PRELID3A, PRELID3B, PREP, PREPL, PRICKLE1, PRIM2, PRIMA1, PRIMPOL, PRKAA1, PRKAB1, PRKAB1-AS1, PRKAG1, PRKAG2,
PRKAR1A, PRKAR2B, PRKCH, PRKCI, PRKCSH, PRKCZ, PRKD2, PRKDC, PRKRA, PRMT1, PRMT2, PRMT2IP, PROC, PROCA1, PRODHLP, PROKR1, PROSER1, PROSER3, PRPF3, PRPF39, PRPF39-DT, PRPH, PRPSAP1, PRPSAP2, PRR14,
PRR14L, PRR29, PRR5L, PRRC2A, PRRC2B, PRRG2, PRRT1, PRRX2, PRSS16, PRSS23, PRSS27, PRSS35, PRSS36, PRUNE1, PRXL2A, PRXL2B, PRXL2C, PSAP, PSD3, PSEN1, PSEN2, PSKH1, PSMA7, PSMB10, PSMB9,
PSMC2, PSMC3, PSMC4, PSMD11, PSMD2, PSMD8, PSMD9, PSME1, PSME3IP1, PSME4, PSMF1, PSMG1, PSMG2, PSMG3, PSMG3-AS1, PSMG4, PSORS1C1, PSPH, PSTK, PTBP1, PTBP3, PTCD1, PTCH2, PTDSS2, PTEN,
PTER, PTGER4, PTGES3, PTGES3L, PTGES3L-AARSD1, PTGR2, PTHLH, PTK2, PTK6, PTK7, PTMA, PTMS, PTP4A2, PTPA, PTPN1, PTPN12, PTPN13, PTPN18, PTPN21, PTPN23, PTPN23-DT, PTPN4, PTPRA, PTPRG-AS1, PTPRH,
PTPRN, PTRH1, PTRH2, PTRHD1, PTS, PTTG1IP, PUF60, PUM3, PURA, PURG, PUS7, PUSL1, PVR, PWWP3A, PXDC1, PXMP2, PXMP4, PXN, PYCR2, PYGL, QKI, QRICH1, QSOX1, QSOX2, QTGAL,
R3HDM2, R3HDM2-DT, RAB10, RAB11A, RAB11B, RAB11B-AS1, RAB11FIP1, RAB11FIP2, RAB11FIP3, RAB11FIP4, RAB12, RAB18, RAB1A, RAB1B, RAB21, RAB22A, RAB23, RAB28, RAB2A, RAB2B, RAB30, RAB30-DT, RAB31, RAB33B, RAB33B-AS1,
RAB35, RAB35-AS1, RAB36, RAB39A, RAB3A, RAB3B, RAB3D, RAB3IL1, RAB40B, RAB40C, RAB43, RAB4A, RAB4A-AS1, RAB4B, RAB5A, RAB5B, RAB5C, RAB6A, RAB7A, RAB8A, RAB8B, RAB9A, RABAC1, RABEP2, RABEPK,
RABGAP1L, RABGAP1L-DT, RABGEF1, RABL3, RABL6, RAC1, RAC3, RACGAP1, RAD1, RAD17, RAD21, RAD21-AS1, RAD23B, RAD51, RAD51-AS1, RAD51D, RAD52, RAD54L, RAD9A, RAET1G, RAET1K, RAI14, RALA, RALBP1, RALGAPA1,
RALGAPA2, RALGDS, RALGPS1, RALGPS2, RALY, RAN, RANBP1, RANBP17, RANBP3, RANBP3-DT, RANGAP1, RANGRF, RAP1B, RAP1GAP, RAP1GAP2, RAP1GDS1, RAP2A, RAP2B, RAP2C, RAP2C-AS1, RAPGEF6, RAPH1, RARA, RARS2, RASA1,
RASA3, RASAL2, RASAL2-AS1, RASAL3, RASEF, RASGEF1A, RASGEF1B, RASGEF1C, RASGRP2, RASIP1, RASL11A, RASSF3, RASSF3-AS1, RASSF4, RASSF8, RASSF8-AS1, RB1, RB1-DT, RBAKDN, RBBP6, RBBP7, RBCK1, RBFOX2, RBM10, RBM15,
RBM15B, RBM19, RBM28, RBM3, RBM33, RBM33-DT, RBM34, RBM38, RBM45, RBM48, RBM4B, RBM5, RBM6, RBMX2, RBP7, RBPJ, RBPMS, RBPMS-AS1, RBSN, RBX1, RC3H1, RC3H1-DT, RC3H2, RCAN1, RCAN3,
RCCD1, RCE1, RCHY1, RCL1, RCN1, RCN2, RCOR1, RCOR3, RDM1, RDM1P5, RECQL, RECQL4, RECQL5, REEP4, REEP5, REEP6, RELA, RELB, RELCH, RELL1, RELL2, RELT, REPIN1, REPS1, RERE,
RESF1, REST, RET, RETREG1, RETREG2, RETREG3, REV1, REV3L, REX1BD, REXO4, REXO5, RFC1, RFC2, RFC5, RFESD, RFFL, RFK, RFNG, RFX2, RFX6, RFXANK, RGCC, RGL2, RGS14, RGS16,
RGS19, RGS5, RGS7, RGS9, RGS9BP, RHBDF2, RHBDL1, RHBDL3, RHCE, RHEBL1, RHOA, RHOBTB1, RHOBTB2, RHOC, RHPN1, RHPN1-AS1, RIC1, RIC8A, RIC8B, RIF1, RILP, RILPL1, RILPL2, RIMKLA, RIMOC1,
RIMS2, RIMS3, RIMS4, RIOK2, RIOK3, RIOX2, RIPK1, RIT1, RITA1, RLIG1, RLIM, RMC1, RMDN1, RMDN3, RMI1, RMI2, RMND1, RMND5A, RMND5B, RMP64, RMRP, RN7SKP175, RN7SL521P, RN7SL525P, RN7SL688P,
RNA5SP155, RNA5SP18, RNA5SP21, RNA5SP283, RNASE4, RNASEH1, RNASEH1-DT, RNASEH2A, RNASEH2B, RNASET2, RNF10, RNF103, RNF103-CHMP3, RNF11, RNF115, RNF122, RNF126, RNF13, RNF130, RNF135, RNF138, RNF139-DT, RNF14, RNF141, RNF149,
RNF168, RNF185, RNF187, RNF19A, RNF19B, RNF2, RNF20, RNF207, RNF213, RNF213-AS1, RNF215, RNF217, RNF24, RNF32, RNF32-DT, RNF34, RNF38, RNF4, RNF41, RNF43, RNF8, RNFT1, RNFT1-DT, RNFT2, RNGTT,
RNH1, RNMT, RNPEP, RNPS1, RNU2-37P, RNU2-4P, RNU4ATAC, RNU6-7, RNU6-9, RNU6ATAC, RNU7-27P, RNVU1-21, RNVU1-23, RO60, ROBO2, ROBO3, ROCK2, ROGDI, ROPN1L, ROR1, RORA-AS1, RP2, RP9P, RPA1, RPE,
RPH3AL, RPL10, RPL10A, RPL10P15, RPL12, RPL13P5, RPL22, RPL23AP79, RPL23AP8, RPL26, RPL27, RPL27A, RPL35, RPL36, RPL37, RPL39L, RPL41, RPL5, RPL7A, RPN1, RPN2, RPP14, RPP21, RPP40, RPRD1A,
RPS11, RPS13, RPS14, RPS15A, RPS16, RPS17, RPS19, RPS2, RPS25, RPS27L, RPS2P1, RPS4X, RPS6KA1, RPS6KA2, RPS6KA3, RPS6KA5, RPS8, RPSAP31, RPUSD4, RRAGB, RRAGC, RRAGC-DT, RRM1, RRM2, RRM2B,
RRN3, RRN3P1, RRP1, RRP15, RRP7A, RRP8, RRS1, RSBN1, RSBN1L, RSPH1, RSPH1-DT, RSPH14, RSPH3, RSPH9, RSPO1, RSPRY1, RSRC1, RSRC2, RSRP1, RSU1, RTF1, RTF2, RTKN, RTKN2, RTL5,
RTL6, RTL8A, RTL8C, RTN2, RTN4, RTN4R, RUBCN, RUBCNL, RUNDC1, RUNDC3B, RUNX1T1, RUNX3, RUSC1, RUSC1-AS1, RUVBL1, RUVBL1-AS1, RUVBL2, RWDD3, RWDD3-DT, RXYLT1, S100A11, SAC3D1, SACK1B, SACK1E, SACS,
SAE1, SALL1, SAMD11, SAMD4B, SAMD5, SAMD8, SAMHD1, SAMM50, SAMTOR, SAP130, SAP18, SAP30BP, SAPCD2, SAR1A, SARAF, SARM1, SARS1, SARS2, SAT1, SAT1-DT, SATB2, SAXO2, SAXO3, SAXO6, SBF1,
SBF2-AS1, SBNO2, SCAF1, SCAF11, SCAF4, SCAF8, SCAMP4, SCAMP5, SCAND3, SCAND3-AS1, SCAP, SCAPER, SCARB1, SCARB2, SCARNA2, SCFD1, SCMH1, SCMH1-DT, SCML1, SCN3B, SCN4A, SCN4B, SCN5A, SCN8A, SCN9A,
SCUBE1, SCUBE3, SDAD1P1, SDC2, SDCBP2-AS1, SDE2, SDHA, SDHAF3, SDHAF4, SDHAP1, SDHAP2, SDHAP3, SDHAP4, SDHB, SDHC, SDR39U1, SEC11A, SEC13, SEC14L1, SEC16A, SEC22A, SEC22C, SEC23A, SEC23A-AS1, SEC24B,
SEC24B-AS1, SEC31A, SEC61A1, SEC61A2, SEC61B, SEC62, SEC63, SECISBP2, SECISBP2L, SEL1L2, SELENOH, SELENOK, SELENOM, SELENOO, SELENOOLP, SELENOS, SELENOW, SEMA3B, SEMA3C, SEMA3F, SEMA4C, SEMA4F, SEMA6A, SEMA6C, SENP1,
SENP5, SENP6, SENP8, SEPHS1, SEPTIN10, SEPTIN12, SEPTIN2, SEPTIN3, SEPTIN4, SEPTIN5, SEPTIN7P13, SEPTIN8, SEPTIN9, SERF2, SERGEF, SERHL, SERHL2, SERINC4, SERP1, SERPINB6, SERPINI1, SERTAD3, SERTAD3-AS1, SESN1, SESTD1,
SETD1A, SETD3, SETD4, SETDB1, SETDB2, SETMAR, SETX, SEZ6L2, SF3A2, SF3A3, SF3B2, SF3B6, SFI1, SFMBT1, SFR1, SFRP5, SFSWAP, SFT2D2, SFXN2, SGCA, SGCB, SGK1, SGK3, SGMS1, SGMS2,
SGO1, SGO2, SGSM3, SGTA, SGTB, SH2B1, SH2B3, SH2D2A, SH2D3C, SH2D4A, SH3BGRL3, SH3BP1, SH3BP4, SH3D19, SH3GL2, SH3GLB2, SH3KBP1, SH3RF1, SH3RF2, SHARPIN, SHB, SHC1, SHISAL2B, SHKBP1, SHMT1,
SHOC2, SHPK, SHQ1, SIAE, SIAH1, SIGMAR1, SIK2, SIKE1, SIL1, SIM2, SIN3B, SIPA1L1, SIPA1L3, SIRAL1, SIRAL2, SIRT1, SIRT5, SIRT6, SIVA1, SIX1, SKA1, SKAP2, SKI, SKIC2, SKIC8,
SKIDA1, SKOR1, SKP2, SLAIN2, SLBP, SLC11A2, SLC12A2, SLC12A2-DT, SLC12A4, SLC12A5, SLC12A5-AS1, SLC12A6, SLC12A7, SLC12A9, SLC15A4, SLC16A1, SLC16A10, SLC16A13, SLC16A3, SLC16A5, SLC16A6, SLC17A5, SLC17A7, SLC19A1, SLC1A1,
SLC1A4, SLC1A5, SLC20A1, SLC22A15, SLC22A2, SLC22A4, SLC22A5, SLC24A1, SLC25A1, SLC25A15, SLC25A16, SLC25A19, SLC25A20, SLC25A23, SLC25A24, SLC25A25, SLC25A27, SLC25A28, SLC25A29, SLC25A3, SLC25A30, SLC25A32, SLC25A33, SLC25A35, SLC25A36,
SLC25A39, SLC25A40, SLC25A42, SLC25A45, SLC25A5, SLC25A5-AS1, SLC25A51, SLC25A6, SLC27A3, SLC27A4, SLC27A5, SLC27A6, SLC28A2-AS1, SLC29A2, SLC2A1, SLC2A1-DT, SLC2A4, SLC2A8, SLC30A10, SLC30A4, SLC30A6, SLC30A6-DT, SLC30A7, SLC31A2, SLC33A1,
SLC35A3, SLC35A4, SLC35A5, SLC35B1, SLC35B2, SLC35C1, SLC35D1, SLC35D3, SLC35E2B, SLC35E3, SLC35E4, SLC35F2, SLC35F3, SLC35F5, SLC35H1, SLC37A1, SLC37A4, SLC38A12, SLC38A2, SLC38A4-AS1, SLC38A6, SLC38A9, SLC39A13, SLC39A14, SLC39A3,
SLC39A4, SLC3A2, SLC41A2, SLC41A3, SLC41A3-AS1, SLC43A1, SLC44A1, SLC46A1, SLC4A11, SLC4A2, SLC4A3, SLC4A8, SLC4A8-AS1, SLC50A1, SLC52A2, SLC5A3, SLC5A6, SLC61A1, SLC66A1, SLC66A2, SLC68A1, SLC6A15, SLC6A17, SLC6A6, SLC71A1,
SLC75A1, SLC7A2, SLC7A5, SLC7A5P1, SLC8A2, SLC8B1, SLC9A1, SLC9A3-OT1, SLC9A5, SLC9A7, SLC9B1, SLC9D1, SLCO4A1, SLCO4C1, SLX9, SMAD2, SMAD3, SMARCA2, SMARCA4, SMARCAL1, SMARCC1, SMARCD1, SMARCD2, SMARCD3, SMC4,
SMDT1, SMG1, SMG1P1, SMG1P3, SMG1P5, SMG6, SMG7, SMG7-AS1, SMG8, SMG9, SMIM10L2A, SMIM10L2B, SMIM12, SMIM13, SMIM14, SMIM14-DT, SMIM15, SMIM20, SMKR1, SMOX, SMPD1, SMPD2, SMPD3, SMPD4, SMPD4BP,
SMTN, SMUG1, SMURF2, SMYD4, SNAI3, SNAI3-AS1, SNAP29, SNAP91, SNAPC2, SNAPC3, SNAPC4, SNAPIN, SND1, SNHG10, SNHG11, SNHG12, SNHG29, SNHG33, SNHG4, SNHG5, SNHG7, SNHG8, SNIP1, SNN, SNORA16A,
SNORA24, SNORA26, SNORA78, SNORD12C, SNORD46, SNORD55, SNRK, SNRNP200, SNRNP25, SNRNP48, SNRNP70, SNRPA1, SNRPA1-DT, SNRPB, SNRPE, SNTB2, SNTG2, SNTG2-AS1, SNUPN, SNX10, SNX11, SNX15, SNX17, SNX21, SNX22,
SNX24, SNX25, SNX3, SNX33, SNX5, SNX6, SNX7, SNX8, SOAT1, SOBP, SOCS1, SOCS3, SOCS3-DT, SOCS5, SOCS7, SOD2, SON, SORBS1, SORT1, SOS1, SOS2, SOWAHC, SOX12, SOX7, SOX9,
SOX9-AS1, SP1, SP2, SP3, SP4, SPA17, SPACA6, SPACA9, SPAG16, SPAG17, SPAG4, SPAG9, SPATA1, SPATA13, SPATA20, SPATA24, SPATA2L, SPATA33, SPATA4, SPATA6, SPATS2, SPCS3, SPDL1, SPECC1, SPECC1L,
SPECC1L-ADORA2A, SPG21, SPHK2, SPIDR, SPINT2, SPIRE1, SPMAP2L, SPMIP4, SPMIP8, SPNS1, SPOP, SPOUT1, SPPL2B, SPPL3, SPR, SPRING1, SPRY2, SPRYD3, SPRYD4, SPRYD7, SPSB1, SPSB3, SPTBN1, SPTBN4, SPTSSA,
SQLE, SQLE-DT, SQSTM1, SRBD1, SRCAP, SRCAP-AS1, SRCIN1, SRD5A1, SRD5A3-AS1, SREBF2, SRGAP1, SRI, SRP14, SRP14-DT, SRP54, SRP9, SRPK1, SRPK3, SRPRA, SRR, SRRD, SRRM5, SRRT, SRSF1, SRSF11,
SRSF2, SRSF4, SRSF5, SRSF9, SRXN1, SS18L1, SS18L2, SSBP2, SSH2, SSNA1, SSR1, SSX2IP, ST13, ST20, ST20-MTHFS, ST3GAL1, ST3GAL2, ST3GAL5, ST3GAL6, ST6GALNAC2, ST6GALNAC6, ST7L, STAC, STAC2, STAG3,
STAG3L5P, STAP2, STARD3, STARD3NL, STARD4, STARD5, STARD9, STAT1, STAT2, STAT3, STAT6, STAU1, STEAP2, STEAP2-AS1, STEAP3, STIMATE, STIMATE-MUSTN1, STK10, STK17A, STK17B, STK26, STK3, STK32C, STK35, STK38,
STK38L, STK4, STK4-DT, STK40, STKLD1, STMN1, STMP1, STN1, STOM, STOML1, STPG2, STRADA, STRADB, STRN, STRN3, STUB1, STX10, STX11, STX12, STX16, STX16-NPEPL1, STX17, STX1B, STX2, STX3,
STX7, STXBP5L, STYK1, STYX, SUB1, SUFU, SUGCT, SUGT1, SUGT1-DT, SUGT1P4-STRA6LP, SUGT1P4-STRA6LP-CCDC180, SUMO1, SUN1, SUN2, SUPT16H, SUPT20H, SUPT3H, SUPT4H1, SUPT5H, SURF1, SURF2, SURF4, SUSD3, SUV39H1, SVBP,
SVIL, SVIP, SVOP, SWI5, SWT1, SYBU, SYCE1L, SYCE2, SYCE3, SYCP2L, SYDE2, SYK, SYMPK, SYN2, SYN3, SYNC, SYNCRIP, SYNE2, SYNGR2, SYNGR3, SYNGR4, SYNJ1, SYNJ2, SYNM, SYNRG,
SYP, SYPL1, SYS1, SYS1-DBNDD2, SYT17, SYT2, SYT7, SYTL4, SZRD1, TACC2, TACC3, TACO1, TADA2A, TADA2B, TADA3, TAF3, TAF4B, TAF5L, TAF9, TAF9B, TAFA2, TAGLN2, TAMM41, TANC1, TANGO2,
TANK, TAOK2, TAOK3, TAP1, TAPBP, TARBP2, TARS2, TASOR2, TATDN2, TATDN3, TBC1D10B, TBC1D13, TBC1D15, TBC1D17, TBC1D19, TBC1D22A, TBC1D23, TBC1D2B, TBC1D31, TBC1D8, TBCA, TBCB, TBCC, TBCD, TBK1,
TBL1XR1, TBL3, TBPL1, TBX18, TBX3, TBX6, TC2N, TCAF1, TCAIM, TCEA1, TCEA2, TCF19, TCF25, TCF3, TCF4, TCF7, TCF7L1, TCFL5, TCOF1, TCP1, TCTA, TCTN1, TDH-AS1, TDP1, TDP2,
TDRD7, TEAD1, TEAD3, TEAD4, TEC, TECPR1, TECPR2, TECR, TEDC1, TEF, TEFM, TEKTIP1, Telomerase-vert, TENT4A, TENT4B, TENT5B, TENT5C, TENT5C-DT, TERC, TESC, TESK1, TESMIN, TET2, TET3, TEX10,
TEX2, TEX22, TEX261, TEX264, TEX30, TEX38, TFAP2A, TFAP4, TFB1M, TFE3, TFEB, TGDS, TGFB1, TGFBR1, TGIF2, TGOLN2, TGS1, THAP10, THAP11, THAP12, THAP3, THAP6, THAP7, THAP7-AS1, THAP8,
THAP9-AS1, THBS3-AS1, THEM4, THEM6, THOC6, THOC7, THOP1, THRA, THRAP3, THRB, THUMPD1, THYN1, TIAM1, TIAM2, TICAM1, TICRR, TIGAR, TIGD1, TIGD4, TIGD6, TIGD7, TIMCC, TIMM17A, TIMM21, TIMM44,
TIMM50, TIMP1, TINF2, TIPE1, TIPIN, TIPRL, TJP1, TK1, TLCD1, TLCD2, TLCD3B, TLE1, TLE1-DT, TLE3, TLE4, TLE5, TLE6, TLK1, TLK2, TLN1, TLNRD1, TLR5, TLX3, TM2D1, TM2D3,
TM4SF19-AS1, TM7SF3, TM9SF4, TMBIM1, TMBIM4, TMBIM6, TMC4, TMC5, TMCC1, TMCC1-DT, TMCC2, TMCO4, TMCO6, TMED1, TMED10, TMED5, TMED7, TMED7-TICAM2, TMEM102, TMEM107, TMEM116, TMEM120A, TMEM120B, TMEM121B, TMEM126B,
TMEM127, TMEM128, TMEM129, TMEM131, TMEM134, TMEM141, TMEM143, TMEM147, TMEM147-AS1, TMEM14A, TMEM14B, TMEM14B-DT, TMEM14C, TMEM150A, TMEM164, TMEM165, TMEM168, TMEM169, TMEM170B, TMEM18, TMEM18-DT, TMEM181, TMEM185B, TMEM187, TMEM192,
TMEM198, TMEM203, TMEM208, TMEM209, TMEM219, TMEM221, TMEM222, TMEM223, TMEM229A, TMEM231, TMEM242, TMEM245, TMEM25, TMEM250, TMEM254, TMEM259, TMEM26, TMEM263, TMEM263-DT, TMEM267, TMEM30A-DT, TMEM39B, TMEM41A, TMEM41B, TMEM45A,
TMEM50B, TMEM51, TMEM51-AS1, TMEM52, TMEM53, TMEM62, TMEM63C, TMEM68, TMEM69, TMEM72-AS1, TMEM79, TMEM87A, TMEM87B, TMEM9, TMEM91, TMEM92, TMEM98, TMEM9B, TMOD3, TMPO, TMPPE, TMSB10, TMSB4XP4, TMTC2, TMTC4,
TMUB2, TMX4, TNFAIP8, TNFRSF10B, TNFRSF10C, TNFRSF10D, TNFRSF12A, TNFRSF19, TNFRSF21, TNFSF12, TNFSF12-TNFSF13, TNFSF9, TNIP1, TNK2, TNNC2, TNNI3, TNNT1, TNRC6A, TNRC6C, TOB1, TOB1-AS1, TOB2, TOE1, TOGARAM1, TOLLIP,
TOLLIP-DT, TOM1, TOM1L1, TOMM40L, TOP3B, TOP6BL, TOR1A, TOR1B, TOR3A, TOX4, TP53BP1, TP53BP2, TP53I11, TP53I3, TP53INP1, TP53INP2, TP53TG5, TP73, TPCN1, TPCN2, TPD52, TPD52L2, TPI1, TPM3, TPM3P9,
TPMT, TPP1, TPR, TPRG1L, TPRN, TPST1, TPST2, TPT1, TRA2B, TRABD2B, TRADD, TRAF1, TRAF2, TRAF3IP2-AS1, TRAF4, TRAK2, TRAPPC10, TRAPPC2, TRAPPC3, TRAPPC4, TRCR1, TRDMT1, TRERF1, TREX2, TRIB1,
TRIM14, TRIM2, TRIM21, TRIM24, TRIM28, TRIM29, TRIM3, TRIM36, TRIM37, TRIM39, TRIM52, TRIM59, TRIM59-IFT80, TRIM62, TRIM65, TRIM9, TRIO, TRIOBP, TRIP13, TRIP4, TRIQK, TRIR, TRMT1, TRMT112, TRMT1L,
TRMT2A, TRMT5, TRNAU1AP, TRPC1, TRPC4AP, TRPM4, TRRAP, TSC1, TSEN2, TSEN34, TSEN54, TSG101, TSGA10, TSHZ3, TSLIG3C, TSLP, TSN, TSNAXIP1, TSPAN10, TSPAN14, TSPAN15, TSPAN17, TSPAN9, TSR1, TSR3,
TSSK3, TSSK6, TSTD1, TSTD2, TTBK1, TTC12, TTC12-DT, TTC16, TTC19, TTC21B, TTC23, TTC23L, TTC23L-AS1, TTC27, TTC3, TTC32, TTC36-AS1, TTC39A, TTC39B, TTC39C, TTC4, TTF2, TTK, TTL, TTLL1,
TTLL12, TTLL6, TTPAL, TTYH3, TUB, TUBA1A, TUBA1B, TUBA1C, TUBA4A, TUBB, TUBB2A, TUBB4B, TUBG1, TUBG2, TUBGCP3, TUBGCP6, TUT7, TWF1, TWF2, TWF2-DT, TXLNA, TXN, TXN2, TXNDC11, TXNDC17,
TXNRD1, TXNRD2, TXNRD3, TYK2, TYRO3, TYW3, UACA, UAP1, UAP1L1, UBA1, UBA3, UBA52, UBB, UBC, UBE2D1, UBE2D2, UBE2D3, UBE2E1, UBE2G1, UBE2H, UBE2I, UBE2J2, UBE2K, UBE2L3, UBE2N,
UBE2O, UBE2Q1, UBE2Q2, UBE2S, UBE2V1P4, UBE2W, UBE2Z, UBE3A, UBE3B, UBE3C, UBE3D, UBE4B, UBFD1, UBIAD1, UBL5, UBP1, UBQLN4, UBR2, UBR3, UBR5, UBR7, UBTD1, UBTD2, UBTF, UBXN2A,
UBXN2B, UCHL1-DT, UCHL5, UCK2, UCKL1, UCP2, UFD1, UFL1, UFM1, UFSP1, UGCG, UGDH, UGDH-AS1, UGGT1, UGGT2, UGP2, UGT8, UHRF1, UHRF2, UIMC1, ULBP1, ULBP3, ULK2, ULK3, ULK4,
UNC119, UNC13B, UNC45A, UNC5B, UNC93B1, UNG, UNK, UNKL, UNKL-AS1, UPF1, UPF2, UPF3A, UPK1A, UPP2, UQCC4, UQCC6, UQCRC2, UQCRQ, URB1, URB2, URGCP, URI1, URM1, UROD, USB1,
USE1, USF2, USF3, USO1, USP1, USP11, USP12, USP13, USP14, USP15, USP2, USP2-AS1, USP24, USP25, USP27X, USP27X-DT, USP3, USP31, USP32, USP35, USP36, USP37, USP39, USP4, USP42,
USP43, USP45, USP48, USP5, USP53, USP6NL, USP7, USP8, USPL1, UTP14A, UTP18, UTP20, UTP3, UTP6, UTRN, UTS2B, UVSSA, UXT-AS1, VAC14, VAMP1, VAMP2, VAMP3, VAMP4, VANGL1, VAPA,
VARS1, VARS2, VASN, VASP, VAT1, VAV2, VAX2, VCAN, VCF1, VCL, VCP, VCPKMT, VDAC2, VDAC3, VEGFA, VEZF1, VEZT, VGLL4, VIM, VIM-AS1, VIPR2, VIRMA, VIRMA-DT, VKORC1L1, VMA12,
VMA22, VMP1, VPS13A, VPS13B, VPS13B-DT, VPS26A, VPS26C, VPS28, VPS36, VPS37C, VPS37D, VPS4B, VPS54, VPS72, VPS8, VPS9D1, VRK1, VRK2, VSIG10, VTN, VWA1, VWA3B, VWA5B2, VWA7, WAC,
WARS1, WARS2, WARS2-AS1, WASF2, WASHC2A, WASHC3, WASHC4, WASHC5, WDCP, WDFY1, WDFY2, WDR1, WDR11, WDR11-DT, WDR12, WDR13, WDR19, WDR20, WDR24, WDR25, WDR27, WDR31, WDR37, WDR38, WDR41,
WDR43, WDR44, WDR45, WDR45B, WDR47, WDR53, WDR54, WDR55, WDR59, WDR62, WDR70, WDR73, WDR76, WDR81, WDR83, WDR87, WDR89, WDR90, WDR91, WEE1, WFDC3, WHR1, WIPI1, WIPI2, WIZ,
WNK1, WNT11, WNT6, WRN, WSB1, WTAP, WTIP, WWC1, WWOX, WWP1, XBP1, XIAP, XKR6, XPC, XPNPEP3, XPO1, XPO6, XPR1, XRCC1, XRCC2, XRCC3, XXYLT1, XYLB, YAF2, YAP1,
YAP1-DT, YBEY, YBX1, YDJC, YES1, YIF1B, YIPF3, YIPF5, YJU2, YJU2B, YKT6, YME1L1, YOD1, YPEL1, YPEL2, YRDC, YTHDF1, YTHDF2, YWHAB, YWHAE, YWHAH, YWHAQ, YWHAZ, YY1, Y_RNA,
Z85994.1, Z93930.2, Z95114.4, Z99774.1, ZAR1L, ZBED11, ZBED4, ZBED8, ZBTB11-AS1, ZBTB18, ZBTB24, ZBTB35, ZBTB37, ZBTB40, ZBTB42, ZBTB45, ZBTB7B, ZBTB7C, ZC2HC1A, ZC2HC1C, ZC3H10, ZC3H12A, ZC3H12C, ZC3H13, ZC3H3,
ZC3H4, ZC3H6, ZC3H7A, ZC3H7B, ZC3HAV1, ZC3HC1, ZCCHC10, ZCCHC2, ZCCHC24, ZCCHC4, ZCCHC7, ZCWPW1, ZCWPW2, ZDHHC1, ZDHHC12, ZDHHC14, ZDHHC17, ZDHHC2, ZDHHC20, ZDHHC21, ZDHHC23, ZDHHC3, ZER1, ZFAND2A, ZFAND2A-DT,
ZFAND2B, ZFAND3, ZFAND3-DT, ZFAND6, ZFAS1, ZFAT, ZFP1, ZFP14, ZFP28, ZFP28-DT, ZFP30, ZFP36L2, ZFP62, ZFP69B, ZFP90, ZFPL1, ZFR, ZFTRAF1, ZFYVE1, ZFYVE19, ZFYVE21, ZFYVE28, ZGRF1, ZHX1, ZHX1-C8orf76,
ZHX3, ZKSCAN2, ZKSCAN2-DT, ZKSCAN3, ZMAT3, ZMIZ1-AS1, ZMIZ2, ZMPSTE24, ZMYM1, ZMYM2, ZMYM5, ZMYM6, ZMYND12, ZNF10, ZNF112, ZNF133, ZNF134, ZNF14, ZNF140, ZNF142, ZNF143, ZNF143-AS1, ZNF146, ZNF160, ZNF174,
ZNF18, ZNF180, ZNF181, ZNF184, ZNF189, ZNF205, ZNF207, ZNF213, ZNF213-AS1, ZNF217, ZNF219, ZNF223, ZNF229, ZNF23, ZNF233, ZNF239, ZNF24, ZNF25, ZNF25-DT, ZNF250, ZNF251, ZNF256, ZNF260, ZNF263, ZNF276,
ZNF277, ZNF280B, ZNF281, ZNF282, ZNF285, ZNF292, ZNF296, ZNF3, ZNF302, ZNF304, ZNF318, ZNF319, ZNF322, ZNF324, ZNF335, ZNF337, ZNF337-AS1, ZNF34, ZNF341-AS1, ZNF345, ZNF354A, ZNF354B, ZNF358, ZNF365, ZNF367,
ZNF384, ZNF385A, ZNF391, ZNF395, ZNF398, ZNF408, ZNF410, ZNF414, ZNF420, ZNF425, ZNF432, ZNF438, ZNF44, ZNF443, ZNF444, ZNF446, ZNF451, ZNF460-AS1, ZNF461, ZNF467, ZNF470, ZNF470-DT, ZNF471, ZNF473CR, ZNF48,
ZNF484, ZNF488, ZNF490, ZNF497, ZNF500, ZNF507, ZNF517, ZNF518A, ZNF524, ZNF525, ZNF526, ZNF527, ZNF528, ZNF528-AS1, ZNF529, ZNF536, ZNF542P, ZNF549, ZNF550, ZNF552, ZNF555, ZNF557, ZNF558, ZNF561, ZNF561-AS1,
ZNF565, ZNF566, ZNF566-AS1, ZNF567, ZNF568, ZNF57, ZNF574, ZNF575, ZNF576, ZNF579, ZNF581, ZNF582, ZNF582-DT, ZNF584, ZNF585B, ZNF593, ZNF594, ZNF594-DT, ZNF596, ZNF599, ZNF606, ZNF606-AS1, ZNF607, ZNF611, ZNF616,
ZNF621, ZNF623, ZNF624, ZNF627, ZNF629, ZNF638, ZNF639, ZNF641, ZNF652, ZNF652-AS1, ZNF654, ZNF664, ZNF667, ZNF667-AS1, ZNF684, ZNF688, ZNF691, ZNF691-DT, ZNF696, ZNF699, ZNF7, ZNF703, ZNF706, ZNF709, ZNF71,
ZNF721, ZNF736, ZNF74, ZNF746, ZNF747, ZNF747-DT, ZNF75A, ZNF761, ZNF764, ZNF765, ZNF766, ZNF767P, ZNF768, ZNF771, ZNF775, ZNF778, ZNF783, ZNF784, ZNF786, ZNF787, ZNF790, ZNF791, ZNF792, ZNF793, ZNF793-AS1,
ZNF800, ZNF805, ZNF808, ZNF813, ZNF816, ZNF816-ZNF321P, ZNF821, ZNF823, ZNF829, ZNF837, ZNF839, ZNF841, ZNF843, ZNF845, ZNF860, ZNF880, ZNF888, ZNFX1, ZNG1A, ZNHIT3, ZNHIT6, ZNRD2, ZNRF2, ZNRF3, ZPR1,
ZSCAN10, ZSCAN2, ZSCAN20, ZSCAN22, ZSCAN32, ZSCAN5A, ZSCAN5A-AS1, ZSCAN9, ZSWIM7, ZSWIM9, ZXDC, ZYG11A, ZYG11B, ZZZ3

Factor: KLF12 (KLF transcription factor 12)
